Relations of Homo sapiens AKT1S1 in MSigDB transcription factor motif sets, through Pathway Commons

AKT1S1 has its expression controlled by ELF1; ELK1; ETS1; ETS2; FOXC1; FOXF2; FOXO1; FOXO3; FOXO4; GABPB1; JUN; MAFG; NFE2; NRF1; PAX2; REL; RELA; SP1; STAT4; STAT6; YY1.